Atg8 activating enzyme activity
Macaca mulatta, Gene Ontology annotations

Catalysis of the activation of the small ubiquitin-related modifier APG8, through the formation of an ATP-dependent high-energy thiolester bond.

Identifier: GO:0019779
Synonyms: APG7
Parent terms: is a ubiquitin-like modifier activating enzyme activity
Aspect: molecular function
Evidence codes: IBA biological aspect of ancestor; IEA electronic annotation

Genes annotated directly (1):
- ATG7 (autophagy related 7): enables, IBA; IEA
